cerebellar granular layer maturation
Gallus gallus, Gene Ontology annotations

A developmental process, independent of morphogenetic (shape) change, that is required for the cerebellar granular layer to attain its fully functional state. The granular layer is the innermost layer of the cerebellar cortex. This layer contains densely packed small neurons, mostly granule cells. Some Golgi cells are found at the outer border. Granule neurons send parallel fibers to the upper molecular layer, where they synapse with Purkinje cell dendrites. Mossy fibers from the pontine nuclei in the white matter synapse with granule cell axons, Golgi cell axons and unipolar brush interneuron axons at cerebellar glomeruli in the granule cell layer.

Identifier: GO:0021686
Parent terms: is a anatomical structure maturation; part of cerebellar granular layer development; part of cerebellar cortex maturation
Aspect: biological process
Evidence codes: IBA biological aspect of ancestor

Genes annotated directly (1):
- CEND1 (cell cycle exit and neuronal differentiation 1): involved in, IBA
